GO term: toxin transmembrane transporter activity
Species: Xenopus tropicalis
Database: Gene Ontology annotations
Description: Enables the transfer of a toxin from one side of a membrane to the other. A toxin is a poisonous compound (typically a protein) that is produced by cells or organisms and that can cause disease when introduced into the body or tissues of an organism.
Identifier: GO:0019534
Parent terms: is a transmembrane transporter activity
Aspect: molecular function
Evidence codes: IEA electronic annotation

Genes annotated directly (1):
- lrp6 (LDL receptor related protein 6): enables, IEA
